Organism: Homo sapiens
Source: miEAA, GO Annotations indirect mature

microRNAs (425):
hsa-miR-6770-5p, hsa-let-7d-5p, hsa-miR-5692a, hsa-let-7e-5p, hsa-miR-557, hsa-miR-208a-3p, hsa-miR-412-3p, hsa-miR-5588-3p, hsa-miR-4671-3p, hsa-miR-203b-5p, hsa-miR-548ap-3p, hsa-miR-342-3p, hsa-miR-34a-5p, hsa-miR-5010-5p, hsa-miR-1257, hsa-miR-6845-5p, hsa-miR-192-3p, hsa-miR-6715b-3p, hsa-miR-6840-3p, hsa-miR-203a-3p, hsa-miR-4524a-5p, hsa-miR-6785-5p, hsa-miR-6756-5p, hsa-miR-125b-5p, hsa-miR-6810-3p,
hsa-miR-3680-3p, hsa-miR-30c-5p, hsa-miR-3926, hsa-miR-4640-5p, hsa-miR-182-5p, hsa-miR-3179, hsa-miR-636, hsa-miR-548aa, hsa-miR-148b-3p, hsa-miR-6879-5p, hsa-miR-6748-5p, hsa-miR-4659a-3p, hsa-miR-6773-3p, hsa-miR-4309, hsa-miR-326, hsa-miR-6813-3p, hsa-miR-6805-3p, hsa-miR-8057, hsa-miR-320b, hsa-miR-410-3p, hsa-miR-6783-5p, hsa-miR-6502-3p, hsa-miR-7155-5p, hsa-miR-219b-3p, hsa-miR-23b-3p,
hsa-miR-6513-3p, hsa-miR-4282, hsa-miR-132-3p, hsa-miR-8079, hsa-miR-196b-5p, hsa-miR-7113-5p, hsa-miR-449b-3p, hsa-miR-30a-5p, hsa-miR-3605-5p, hsa-miR-3924, hsa-miR-6879-3p, hsa-miR-377-3p, hsa-miR-4523, hsa-miR-3150b-5p, hsa-miR-514b-5p, hsa-miR-4483, hsa-miR-548av-3p, hsa-miR-145-5p, hsa-miR-4430, hsa-miR-153-5p, hsa-miR-6762-5p, hsa-miR-202-3p, hsa-miR-130a-3p, hsa-miR-500b-3p, hsa-miR-345-5p,
hsa-miR-4472, hsa-miR-541-3p, hsa-miR-1228-3p, hsa-miR-3165, hsa-miR-133a-3p, hsa-miR-2115-3p, hsa-miR-27a-3p, hsa-miR-92b-3p, hsa-miR-6769b-5p, hsa-miR-6077, hsa-miR-6835-3p, hsa-miR-665, hsa-miR-1277-5p, hsa-miR-193b-3p, hsa-miR-223-3p, hsa-miR-4659b-3p, hsa-miR-590-5p, hsa-miR-497-5p, hsa-miR-92a-3p, hsa-miR-8485, hsa-miR-7843-5p, hsa-miR-1205, hsa-miR-6730-3p, hsa-miR-450b-5p, hsa-miR-365a-3p,
hsa-miR-3667-5p, hsa-miR-335-5p, hsa-miR-4294, hsa-miR-424-5p, hsa-let-7f-5p, hsa-miR-493-3p, hsa-miR-4536-5p, hsa-miR-7157-5p, hsa-miR-4473, hsa-miR-4649-3p, hsa-miR-19b-3p, hsa-miR-92a-2-5p, hsa-miR-3613-3p, hsa-miR-3135b, hsa-miR-98-5p, hsa-miR-32-5p, hsa-miR-4789-3p, hsa-miR-6509-3p, hsa-miR-4651, hsa-miR-197-5p, hsa-miR-504-3p, hsa-miR-6769a-5p, hsa-miR-507, hsa-miR-8082, hsa-miR-192-5p,
hsa-miR-3132, hsa-miR-499a-5p, hsa-miR-196a-5p, hsa-miR-512-3p, hsa-miR-3196, hsa-miR-3175, hsa-miR-4723-5p, hsa-miR-195-5p, hsa-miR-4500, hsa-miR-149-3p, hsa-miR-495-5p, hsa-miR-939-3p, hsa-miR-6507-5p, hsa-miR-1539, hsa-miR-329-3p, hsa-miR-3907, hsa-miR-511-3p, hsa-miR-4253, hsa-miR-3144-5p, hsa-miR-1-3p, hsa-miR-4484, hsa-miR-6722-3p, hsa-miR-4295, hsa-miR-6842-3p, hsa-miR-331-3p,
hsa-miR-503-5p, hsa-miR-6729-5p, hsa-miR-338-3p, hsa-miR-149-5p, hsa-miR-608, hsa-miR-6732-5p, hsa-miR-1275, hsa-miR-6133, hsa-miR-4668-3p, hsa-miR-4524b-5p, hsa-miR-6862-5p, hsa-miR-589-5p, hsa-miR-3529-3p, hsa-miR-646, hsa-miR-7-5p, hsa-miR-143-5p, hsa-miR-181a-2-3p, hsa-miR-212-5p, hsa-miR-7151-3p, hsa-miR-3150a-5p, hsa-miR-1323, hsa-miR-1289, hsa-miR-6794-5p, hsa-miR-661, hsa-miR-4528,
hsa-miR-6838-5p, hsa-miR-101-3p, hsa-miR-4762-3p, hsa-miR-4755-3p, hsa-miR-7160-5p, hsa-miR-1252-5p, hsa-miR-520a-5p, hsa-miR-3180, hsa-miR-6810-5p, hsa-miR-6842-5p, hsa-miR-7977, hsa-miR-637, hsa-miR-362-3p, hsa-miR-1827, hsa-miR-4789-5p, hsa-miR-548an, hsa-miR-215-5p, hsa-miR-4761-3p, hsa-miR-591, hsa-miR-1250-3p, hsa-miR-3198, hsa-miR-5197-5p, hsa-miR-16-5p, hsa-miR-4711-5p, hsa-miR-4667-5p,
hsa-miR-548o-3p, hsa-miR-5681b, hsa-miR-877-3p, hsa-miR-548ay-3p, hsa-miR-122-5p, hsa-miR-301a-3p, hsa-miR-5690, hsa-miR-1273h-3p, hsa-miR-1915-3p, hsa-miR-590-3p, hsa-miR-6816-5p, hsa-miR-330-5p, hsa-miR-4470, hsa-miR-383-3p, hsa-miR-24-3p, hsa-miR-6807-5p, hsa-miR-744-5p, hsa-miR-33a-5p, hsa-miR-7111-5p, hsa-miR-1912-3p, hsa-miR-4643, hsa-miR-3151-5p, hsa-miR-548as-3p, hsa-miR-548s, hsa-miR-6130,
hsa-miR-5698, hsa-miR-6766-5p, hsa-miR-4436b-3p, hsa-miR-15b-3p, hsa-miR-6782-5p, hsa-miR-6825-5p, hsa-miR-382-5p, hsa-miR-1184, hsa-miR-4310, hsa-miR-548e-5p, hsa-miR-5197-3p, hsa-miR-1225-3p, hsa-miR-3652, hsa-miR-940, hsa-let-7i-5p, hsa-miR-3154, hsa-miR-130b-3p, hsa-miR-451b, hsa-miR-7107-5p, hsa-miR-6752-5p, hsa-miR-545-5p, hsa-miR-143-3p, hsa-miR-1468-3p, hsa-miR-183-3p, hsa-miR-6718-5p,
hsa-miR-3180-5p, hsa-let-7b-5p, hsa-miR-567, hsa-miR-4728-5p, hsa-miR-8089, hsa-miR-6870-5p, hsa-miR-6747-3p, hsa-miR-190a-3p, hsa-miR-10a-5p, hsa-miR-30d-5p, hsa-miR-7852-3p, hsa-miR-552-5p, hsa-miR-4771, hsa-miR-302f, hsa-miR-519d-5p, hsa-miR-5193, hsa-miR-25-3p, hsa-miR-4256, hsa-miR-652-5p, hsa-miR-6722-5p, hsa-miR-374a-5p, hsa-miR-2114-5p, hsa-miR-26b-5p, hsa-miR-4778-3p, hsa-miR-4534,
hsa-miR-3120-3p, hsa-miR-3157-5p, hsa-miR-6875-3p, hsa-miR-520f-3p, hsa-miR-4668-5p, hsa-miR-525-5p, hsa-miR-17-3p, hsa-miR-375-3p, hsa-miR-10b-3p, hsa-miR-6499-3p, hsa-miR-2467-3p, hsa-miR-33b-5p, hsa-miR-6801-3p, hsa-miR-5693, hsa-miR-485-5p, hsa-miR-548c-3p, hsa-miR-603, hsa-miR-4525, hsa-miR-363-5p, hsa-miR-6768-3p, hsa-miR-3678-3p, hsa-miR-625-5p, hsa-miR-1296-5p, hsa-miR-4700-5p, hsa-miR-6829-3p,
hsa-miR-4447, hsa-miR-548t-3p, hsa-miR-654-5p, hsa-miR-4478, hsa-miR-6847-5p, hsa-miR-6884-5p, hsa-miR-4452, hsa-miR-1229-5p, hsa-miR-124-3p, hsa-miR-103b, hsa-miR-6791-3p, hsa-miR-5691, hsa-miR-491-3p, hsa-miR-488-5p, hsa-miR-3668, hsa-miR-1233-3p, hsa-miR-142-3p, hsa-miR-6514-5p, hsa-miR-647, hsa-miR-4652-3p, hsa-miR-30b-5p, hsa-miR-548ao-3p, hsa-miR-4691-3p, hsa-miR-3936, hsa-miR-1207-5p,
hsa-miR-6129, hsa-miR-3166, hsa-miR-3190-3p, hsa-miR-330-3p, hsa-miR-181b-5p, hsa-miR-4738-3p, hsa-miR-6873-5p, hsa-miR-4252, hsa-miR-466, hsa-miR-449c-5p, hsa-miR-301b-3p, hsa-miR-3666, hsa-miR-1909-3p, hsa-miR-1245a, hsa-let-7a-5p, hsa-miR-128-3p, hsa-miR-4726-3p, hsa-miR-6735-5p, hsa-miR-1276, hsa-miR-1295b-5p, hsa-miR-4460, hsa-miR-134-5p, hsa-miR-4705, hsa-miR-3941, hsa-miR-6083,
hsa-miR-2909, hsa-miR-7110-5p, hsa-miR-30e-5p, hsa-miR-564, hsa-miR-3929, hsa-miR-223-5p, hsa-miR-6771-5p, hsa-miR-4284, hsa-miR-6745, hsa-miR-4763-3p, hsa-miR-4632-5p, hsa-miR-15a-5p, hsa-miR-5680, hsa-miR-208b-3p, hsa-miR-6760-5p, hsa-miR-3158-5p, hsa-let-7g-5p, hsa-miR-598-3p, hsa-miR-146b-5p, hsa-miR-4257, hsa-miR-494-3p, hsa-miR-6746-5p, hsa-miR-5011-5p, hsa-miR-8071, hsa-miR-106a-3p,
hsa-miR-155-5p, hsa-miR-6073, hsa-miR-8078, hsa-let-7c-5p, hsa-miR-6716-5p, hsa-miR-640, hsa-miR-297, hsa-miR-513c-5p, hsa-miR-6883-5p, hsa-miR-100-5p, hsa-miR-4652-5p, hsa-miR-3194-3p, hsa-miR-148a-3p, hsa-miR-4458, hsa-miR-6893-5p, hsa-miR-374b-5p, hsa-miR-6127, hsa-miR-6764-5p, hsa-miR-4649-5p, hsa-miR-1292-3p, hsa-miR-6808-5p, hsa-miR-505-3p, hsa-miR-4422, hsa-miR-4716-3p, hsa-miR-454-3p,
hsa-miR-6878-5p, hsa-miR-4486, hsa-miR-548at-3p, hsa-miR-15b-5p, hsa-miR-1234-3p, hsa-miR-144-3p, hsa-miR-3180-3p, hsa-miR-218-5p, hsa-miR-6880-5p, hsa-miR-7703, hsa-miR-6850-3p, hsa-miR-4726-5p, hsa-miR-1293, hsa-miR-21-5p, hsa-miR-4793-3p, hsa-miR-5195-3p, hsa-miR-371a-5p, hsa-miR-8065, hsa-miR-302c-3p, hsa-miR-4665-5p, hsa-miR-140-5p, hsa-miR-2276-3p, hsa-miR-3191-3p, hsa-miR-18a-3p, hsa-miR-4510

microRNA set: phosphatidylinositol-4-phosphate binding (GO:0070273)
